Relations of Homo sapiens LSM4 in curated interaction databases, through Pathway Commons

LSM4 interacts with AKAP7 (BioGRID) [PMID 33961781]; ALYREF (IntAct/BioGRID) [PMID 27173435]; ARHGAP18 (BioGRID) [PMID 35271311]; ARHGAP26 (IntAct/BioGRID) [PMID 32203420]; ATF1 (BioGRID) [PMID 35271311]; BRD4 (BioGRID) [PMID 35987950]; BTRC (BioGRID) [PMID 36199071]; CALCOCO2 (IntAct/BioGRID/HPRD) [PMID 16189514, 25416956, 32296183]; CCNF (BioGRID) [PMID 36114006]; CIT (BioGRID) [PMID 31586073]; CLNS1A (BioGRID) [PMID 33961781, 35271311]; CLTA (BioGRID) [PMID 35271311]; CLTB (BioGRID) [PMID 35271311]; COIL (BioGRID) [PMID 29395067]; COPRS (BioGRID) [PMID 33961781]; COX5B (BioGRID) [PMID 15231747]; CPSF6 (BioGRID) [PMID 35271311]; DDX20 (BioGRID) [PMID 29395067]; DDX23 (BioGRID) [PMID 29395067]; DDX39B (BioGRID) [PMID 22939629]; DDX6 (BioGRID) [PMID 27247266]; DNAJC9 (BioGRID) [PMID 33957083]; ECT2 (BioGRID) [PMID 31586073]; EDC4 (BioGRID) [PMID 27247266]; EFTUD2 (BioGRID) [PMID 28515276, 29395067].
LSM4 interacts with EIF4ENIF1 (BioGRID) [PMID 29395067]; ESR2 (BioGRID) [PMID 29509190]; EXOSC8 (IntAct/BioGRID) [PMID 32296183]; FARP1 (BioGRID) [PMID 33961781]; FBP1 (BioGRID) [PMID 32041737]; FBXO38 (BioGRID) [PMID 29395067]; FOXA1 (BioGRID) [PMID 30572598]; FUBP3 (BioGRID) [PMID 29395067]; FUS (BioGRID) [PMID 35271311]; FZR1 (BioGRID) [PMID 33306668]; GAS7 (IntAct/BioGRID) [PMID 32296183]; GEMIN6 (BioGRID) [PMID 29395067]; GEMIN8 (BioGRID) [PMID 29395067]; GTF2B (BioGRID) [PMID 22939629]; H4C1 (BioGRID) [PMID 30804502]; H4C11 (BioGRID) [PMID 30804502]; H4C12 (BioGRID) [PMID 30804502]; H4C13 (BioGRID) [PMID 30804502]; H4C14 (BioGRID) [PMID 30804502]; H4C15 (BioGRID) [PMID 30804502]; H4C16 (BioGRID) [PMID 30804502]; H4C2 (BioGRID) [PMID 30804502]; H4C3 (BioGRID) [PMID 30804502]; H4C4 (BioGRID) [PMID 30804502]; H4C5 (BioGRID) [PMID 30804502].
LSM4 interacts with H4C6 (BioGRID) [PMID 30804502]; H4C8 (BioGRID) [PMID 30804502]; H4C9 (BioGRID) [PMID 30804502]; HAT1 (BioGRID) [PMID 27247266]; HEXIM1 (BioGRID) [PMID 29845934]; HNF4A (BIND) [PMID 14988562]; HNRNPR (BioGRID) [PMID 26344197]; HOMEZ (BioGRID) [PMID 32296183]; HSPA5 (BioGRID) [PMID 36042349]; HUWE1 (BioGRID) [PMID 22939629]; IKZF1 (IntAct/BioGRID) [PMID 25416956]; KLC2 (BioGRID) [PMID 26344197]; L3MBTL3 (IntAct/BioGRID) [PMID 25416956]; LARP7 (BioGRID) [PMID 26725010]; LRPPRC (BioGRID) [PMID 26344197]; LSM1 (BIND/IntAct/DIP/BioGRID/HPRD) [PMID 11920408, 15231747, 19628699, 25416956, 26344197, 27247266 and 2 more]; LSM14A (BioGRID) [PMID 29510985]; LSM2 (IntAct/DIP/BioGRID/HPRD) [PMID 11920408, 19628699, 22939629, 26344197, 27247266, 29395067 and 2 more]; LSM3 (IntAct/DIP/BioGRID/HPRD) [PMID 11920408, 19628699, 22939629, 26344197, 27247266, 29395067 and 1 more]; LSM5 (IntAct/DIP/BioGRID/HPRD) [PMID 11920408, 19628699, 22939629, 26344197, 28514442, 29395067 and 2 more]; LSM6 (IntAct/DIP/BioGRID/HPRD) [PMID 11920408, 19628699, 22939629, 26344197, 27247266, 28514442 and 3 more]; LSM7 (BIND/IntAct/DIP/BioGRID/HPRD) [PMID 11920408, 15231747, 19628699, 21988832, 22365833, 22939629 and 5 more]; LSM8 (BIND/IntAct/DIP/BioGRID/HPRD) [PMID 11920408, 15231747, 19628699, 22939629, 27173435, 29395067 and 2 more]; MAPT (IntAct) [PMID 35063084]; MEPCE (BioGRID) [PMID 17643375, 29845934, 33961781].
LSM4 interacts with METTL14 (IntAct/BioGRID) [PMID 29507755]; METTL3 (IntAct/BioGRID) [PMID 29507755]; MTR (BioGRID) [PMID 22939629]; MYC (BioGRID) [PMID 35013218]; MYCN (BioGRID) [PMID 35013218]; NAA38 (BioGRID) [PMID 26344197]; NBDY (IntAct) [PMID 27918561]; NFS1 (BioGRID) [PMID 35831314]; NMI (BIND/IntAct/BioGRID/HPRD) [PMID 15231747]; OLA1 (IntAct/BioGRID) [PMID 27173435]; PATL1 (IntAct/BioGRID) [PMID 20584987, 27247266, 29395067, 33961781]; PATL2 (IntAct) [PMID 20584987]; PHF8 (BioGRID) [PMID 29395067]; PKN2 (BioGRID) [PMID 26344197]; PLEKHA5 (BioGRID/HPRD) [PMID 15231747]; PPIB (BioGRID) [PMID 22939629]; PPIH (IntAct/BioGRID) [PMID 27173435, 29395067]; PPIL1 (BioGRID) [PMID 29395067]; PPIP5K1 (BioGRID) [PMID 22939629]; PQBP1 (BioGRID) [PMID 29395067]; PRCC (BioGRID) [PMID 29395067]; PRMT5 (BioGRID) [PMID 27247266, 29395067, 33961781]; PRP4K (BioGRID) [PMID 29395067, 35271311]; PRPF18 (BioGRID) [PMID 22939629]; PRPF3 (IntAct/BioGRID) [PMID 27173435, 28514442, 29395067, 33961781].
LSM4 interacts with PRPF31 (BioGRID) [PMID 33961781]; PRPF4 (IntAct/BioGRID) [PMID 19615732, 27173435, 28514442, 29395067, 33961781]; PRPF6 (BioGRID) [PMID 29395067, 33961781]; PRPF8 (BioGRID) [PMID 28515276]; PRRC2B (BioGRID) [PMID 29395067]; PSTPIP1 (IntAct/BioGRID) [PMID 25416956, 32296183]; PYROXD1 (BioGRID) [PMID 22939629]; RABGAP1 (BioGRID) [PMID 29395067, 33961781]; RABGAP1L (BioGRID) [PMID 29395067, 33961781, 35320721]; RAD23A (BioGRID) [PMID 22939629]; RBBP7 (BioGRID) [PMID 27247266]; RBM39 (BioGRID) [PMID 35271311]; RBM42 (BioGRID) [PMID 35271311]; RBM5 (BioGRID) [PMID 29395067]; RECQL4 (BioGRID) [PMID 29229926]; RHOXF2 (BIND/IntAct/BioGRID) [PMID 15231747]; RIGI (BioGRID) [PMID 32513696]; RIOK1 (BioGRID) [PMID 33961781]; RMI2 (BioGRID) [PMID 22939629]; RNU4ATAC (BioGRID) [PMID 11971955]; RNU6ATAC (BioGRID) [PMID 11971955]; RPL26L1 (IntAct/BioGRID) [PMID 27173435]; RPL32 (IntAct/BioGRID) [PMID 27173435]; SART1 (BioGRID) [PMID 33961781]; SART3 (IntAct/BioGRID) [PMID 19615732, 27173435, 28514442, 29395067, 33961781].
LSM4 interacts with SF3A1 (BioGRID) [PMID 35271311]; SF3A2 (BioGRID) [PMID 35271311]; SF3A3 (BioGRID) [PMID 26344197]; SF3B1 (BioGRID) [PMID 35271311]; SF3B3 (BioGRID) [PMID 26344197]; SGTA (BioGRID) [PMID 22939629]; SIN3B (IntAct/BioGRID) [PMID 26496610]; SLC22A2 (IntAct/BioGRID) [PMID 21988832]; SMIM14 (BIND/IntAct/BioGRID/HPRD) [PMID 15231747]; SMN1 (BioGRID/HPRD) [PMID 10851237, 29395067]; SMN2 (BioGRID/HPRD) [PMID 10851237, 29395067]; SMU1 (IntAct/BioGRID) [PMID 22365833]; SNCA (BioGRID) [PMID 36634849]; SNRNP200 (BioGRID) [PMID 29395067]; SNRNP40 (BioGRID) [PMID 29395067, 37689310]; SNRNP70 (BioGRID) [PMID 29395067, 29802200]; SNRPA (BioGRID) [PMID 29395067, 35271311]; SNRPB (BioGRID) [PMID 35271311]; SNRPB2 (BioGRID) [PMID 35271311]; SNRPC (BioGRID) [PMID 35271311]; SNRPD1 (BioGRID) [PMID 29395067]; SNRPD2 (BioGRID) [PMID 29395067, 33961781, 35271311]; SNRPD3 (BioGRID) [PMID 33961781]; SNRPE (BIND/IntAct/BioGRID/HPRD) [PMID 15231747, 29395067, 33961781]; SNRPF (BioGRID) [PMID 29395067, 35271311].
LSM4 interacts with SNRPN (IntAct/BioGRID) [PMID 17353931, 28514442, 33961781]; SNW1 (BioGRID) [PMID 29395067]; SOX2 (BioGRID) [PMID 28794006]; SSRP1 (BioGRID) [PMID 35271311]; SYNCRIP (BioGRID) [PMID 26344197]; TCEA2 (BioGRID) [PMID 22939629]; TCERG1 (BioGRID) [PMID 29395067]; TDRD3 (BioGRID) [PMID 29395067]; TMCO6 (BioGRID) [PMID 33961781]; TOE1 (IntAct/BioGRID) [PMID 22365833]; TOP1 (BioGRID) [PMID 12549820, 35271311]; TOP3B (BioGRID) [PMID 29395067]; TP53BP1 (IntAct/BioGRID) [PMID 29656893]; TUT1 (BioGRID) [PMID 33961781]; UBE2O (BioGRID) [PMID 36273042]; USP15 (IntAct/BioGRID) [PMID 19615732, 28276505]; USP39 (BioGRID) [PMID 29395067]; USP4 (IntAct/BioGRID) [PMID 19615732]; VAC14 (BioGRID) [PMID 22939629]; WBP11 (BioGRID) [PMID 29395067]; WBP4 (BioGRID) [PMID 33961781]; WDR44 (BioGRID) [PMID 22939629]; WDR5 (BioGRID) [PMID 33022573]; WDR77 (BioGRID) [PMID 28977470, 33961781]; WTAP (IntAct/BioGRID) [PMID 29507755].
LSM4 interacts with WWOX (BioGRID) [PMID 24550385]; XPO1 (BioGRID) [PMID 26673895]; XRN1 (BIND/BioGRID/HPRD) [PMID 15231747]; ZBTB10 (IntAct/BioGRID) [PMID 25416956]; ZC3H18 (BioGRID) [PMID 29298432]; ZDHHC5 (IntAct) [PMID 31402609]; ZGPAT (BioGRID) [PMID 28878014]; ZMAT2 (BioGRID) [PMID 26344197]; ZNF511 (BioGRID) [PMID 33961781]; ZRANB1 (BioGRID) [PMID 35944360].
LSM4 is in a complex with ACIN1 (CORUM) [PMID 12226669]; ALYREF (CORUM) [PMID 12226669]; AQR (CORUM) [PMID 12226669]; BCAS2 (CORUM) [PMID 12226669]; BUD13 (CORUM) [PMID 12226669]; BUD31 (CORUM) [PMID 12226669]; CACTIN (CORUM) [PMID 12226669]; CD2BP2 (CORUM) [PMID 12226669]; CDC40 (CORUM) [PMID 12226669]; CDC5L (CORUM) [PMID 12226669]; CDK12 (CORUM) [PMID 12226669]; CFAP20 (CORUM) [PMID 12226669]; CIRBP (CORUM) [PMID 12226669]; CPSF6 (CORUM) [PMID 12226669]; CRNKL1 (CORUM) [PMID 12226669]; CTNNBL1 (CORUM) [PMID 12226669]; CWC15 (CORUM) [PMID 12226669]; CWC22 (CORUM) [PMID 12226669]; DDX17 (CORUM) [PMID 12226669]; DDX23 (IntAct/CORUM) [PMID 12226669, 14681455, 26912367, 30765414, 30975767]; DDX39B (CORUM) [PMID 12226669]; DDX3X (CORUM) [PMID 12226669]; DDX41 (CORUM) [PMID 12226669]; DDX46 (CORUM) [PMID 12226669]; DDX5 (CORUM) [PMID 12226669].
LSM4 is in a complex with DHX15 (CORUM) [PMID 12226669]; DHX16 (CORUM) [PMID 12226669]; DHX38 (CORUM) [PMID 12226669]; DHX8 (CORUM) [PMID 12226669]; DHX9 (CORUM) [PMID 12226669]; DNAJC8 (CORUM) [PMID 12226669]; EFTUD2 (IntAct/CORUM) [PMID 12226669, 14681455, 26912367, 30765414, 30975767]; EIF4A3 (CORUM) [PMID 12226669]; ESS2 (CORUM) [PMID 12226669]; HTATSF1 (CORUM) [PMID 12226669]; IGF2BP3 (CORUM) [PMID 12226669]; IK (CORUM) [PMID 12226669]; ISY1 (CORUM) [PMID 12226669]; LSM1 (CORUM) [PMID 15711010]; LSM2 (IntAct/CORUM) [PMID 10523320, 12226669, 14681455, 15711010, 26912367, 30765414 and 1 more]; LSM3 (IntAct/CORUM) [PMID 10523320, 12226669, 14681455, 15711010, 26912367, 30765414 and 1 more]; LSM5 (IntAct/CORUM) [PMID 10523320, 14681455, 15711010, 26912367, 30765414, 30975767]; LSM6 (IntAct/CORUM) [PMID 10523320, 12226669, 14681455, 15711010, 26912367, 30765414 and 1 more]; LSM7 (IntAct/CORUM) [PMID 10523320, 12226669, 14681455, 15711010, 26912367, 30765414 and 1 more]; LSM8 (IntAct/CORUM) [PMID 10523320, 14681455, 26912367, 30765414, 30975767]; LUC7L3 (CORUM) [PMID 12226669]; MAGOH (CORUM) [PMID 12226669]; MFAP1 (CORUM) [PMID 12226669]; MOV10 (CORUM) [PMID 12226669]; MTREX (CORUM) [PMID 12226669].
LSM4 is in a complex with NCBP1 (CORUM) [PMID 12226669]; NCBP2 (CORUM) [PMID 12226669]; NUDT21 (CORUM) [PMID 12226669]; PABPC1 (CORUM) [PMID 12226669]; PAXBP1 (CORUM) [PMID 12226669]; PLRG1 (CORUM) [PMID 12226669]; PPIE (CORUM) [PMID 12226669]; PPIH (CORUM) [PMID 12226669]; PPIL1 (CORUM) [PMID 12226669]; PPIL2 (CORUM) [PMID 12226669]; PPIL3 (CORUM) [PMID 12226669]; PPM1G (CORUM) [PMID 12226669]; PPWD1 (CORUM) [PMID 12226669]; PRP4K (CORUM) [PMID 12226669]; PRPF18 (CORUM) [PMID 12226669]; PRPF19 (CORUM) [PMID 12226669]; PRPF3 (CORUM) [PMID 12226669]; PRPF31 (IntAct/CORUM) [PMID 12226669, 14681455, 26912367, 30765414, 30975767]; PRPF4 (IntAct/CORUM) [PMID 12226669, 14681455, 26912367, 30765414, 30975767]; PRPF40A (CORUM) [PMID 12226669]; PRPF6 (IntAct/CORUM) [PMID 12226669, 14681455, 26912367, 30765414, 30975767]; PRPF8 (IntAct/CORUM) [PMID 12226669, 14681455, 26912367, 30765414, 30975767]; PUF60 (CORUM) [PMID 12226669]; RBM15 (CORUM) [PMID 12226669]; RBM17 (CORUM) [PMID 12226669].
LSM4 is in a complex with RBM22 (CORUM) [PMID 12226669]; RBM25 (CORUM) [PMID 12226669]; RBM39 (CORUM) [PMID 12226669]; RBM42 (IntAct) [PMID 14681455, 26912367, 30765414, 30975767]; RBM8A (CORUM) [PMID 12226669]; RNPS1 (CORUM) [PMID 12226669]; SART1 (IntAct/CORUM) [PMID 12226669, 14681455, 26912367, 30765414, 30975767]; SF1 (CORUM) [PMID 12226669]; SF3A1 (CORUM) [PMID 12226669]; SF3A2 (CORUM) [PMID 12226669]; SF3A3 (CORUM) [PMID 12226669]; SF3B1 (CORUM) [PMID 12226669]; SF3B2 (CORUM) [PMID 12226669]; SF3B3 (CORUM) [PMID 12226669]; SF3B4 (CORUM) [PMID 12226669]; SF3B6 (CORUM) [PMID 12226669]; SLU7 (CORUM) [PMID 12226669]; SMNDC1 (CORUM) [PMID 12226669]; SMU1 (CORUM) [PMID 12226669]; SNRNP200 (IntAct/CORUM) [PMID 12226669, 14681455, 26912367, 30765414, 30975767]; SNRNP27 (IntAct/CORUM) [PMID 12226669, 14681455, 26912367, 30765414, 30975767]; SNRNP40 (IntAct/CORUM) [PMID 12226669, 14681455, 26912367, 30765414, 30975767]; SNRNP70 (CORUM) [PMID 12226669]; SNRPA (IntAct/CORUM) [PMID 12226669, 14681455, 26912367, 30765414, 30975767]; SNRPA1 (CORUM) [PMID 12226669].
LSM4 is in a complex with SNRPB (IntAct/CORUM) [PMID 12226669, 14681455, 26912367, 30765414, 30975767]; SNRPB2 (CORUM) [PMID 12226669]; SNRPC (CORUM) [PMID 12226669]; SNRPD1 (IntAct/CORUM) [PMID 12226669, 14681455, 26912367, 30765414, 30975767]; SNRPD2 (IntAct/CORUM) [PMID 12226669, 14681455, 26912367, 30765414, 30975767]; SNRPD3 (IntAct/CORUM) [PMID 12226669, 14681455, 26912367, 30765414, 30975767]; SNRPE (IntAct/CORUM) [PMID 12226669, 14681455, 26912367, 30765414, 30975767]; SNRPF (IntAct/CORUM) [PMID 12226669, 14681455, 26912367, 30765414, 30975767]; SNRPG (IntAct/CORUM) [PMID 12226669, 14681455, 26912367, 30765414, 30975767]; SNU13 (IntAct/CORUM) [PMID 12226669, 14681455, 26912367, 30765414, 30975767]; SNW1 (CORUM) [PMID 12226669]; SPEN (CORUM) [PMID 12226669]; SRRM1 (CORUM) [PMID 12226669]; SRRM2 (CORUM) [PMID 12226669]; SRRT (CORUM) [PMID 12226669]; SRSF1 (CORUM) [PMID 12226669]; SRSF11 (CORUM) [PMID 12226669]; SRSF2 (CORUM) [PMID 12226669]; SRSF3 (CORUM) [PMID 12226669]; SRSF4 (CORUM) [PMID 12226669]; SRSF5 (CORUM) [PMID 12226669]; SRSF6 (CORUM) [PMID 12226669]; SRSF7 (CORUM) [PMID 12226669]; SRSF9 (CORUM) [PMID 12226669]; SYF2 (CORUM) [PMID 12226669].
LSM4 is in a complex with TCERG1 (CORUM) [PMID 12226669]; TFIP11 (CORUM) [PMID 12226669]; THOC1 (CORUM) [PMID 12226669]; THOC2 (CORUM) [PMID 12226669]; THOC3 (CORUM) [PMID 12226669]; THOC5 (CORUM) [PMID 12226669]; THOC6 (CORUM) [PMID 12226669]; THOC7 (CORUM) [PMID 12226669]; TRA2B (CORUM) [PMID 12226669]; TRIR (CORUM) [PMID 12226669]; TXNL4A (IntAct/CORUM) [PMID 12226669, 14681455, 26912367, 30765414, 30975767]; U2AF1 (CORUM) [PMID 12226669]; U2AF2 (CORUM) [PMID 12226669]; U2SURP (CORUM) [PMID 12226669]; USP39 (IntAct/CORUM) [PMID 12226669, 14681455, 26912367, 30765414, 30975767]; VIRMA (CORUM) [PMID 12226669]; WBP11 (CORUM) [PMID 12226669]; WTAP (CORUM) [PMID 12226669]; XAB2 (CORUM) [PMID 12226669]; ZNF207 (CORUM) [PMID 12226669].